Organism: Homo sapiens
Source: Probes & Drugs

Targets (6):
- AMPC: biochemical pActivity 4.35
- FTL (ferritin light chain): biochemical pActivity 4.45
- HTT (huntingtin): biochemical pActivity 5.0
- LMNA (lamin A/C): biochemical pActivity 4.55
- MAPT (microtubule associated protein tau): biochemical pActivity 4.6
- RORC (RAR related orphan receptor C): biochemical pActivity 5.2

Compound: WAY-645332
